GO term: vitamin B6 metabolic process
Species: Dictyostelium discoideum
Database: Gene Ontology annotations
Description: The chemical reactions and pathways involving any of the vitamin B6 compounds: pyridoxal, pyridoxamine and pyridoxine and the active form, pyridoxal phosphate.
Identifier: GO:0042816
Synonyms: vitamin B6 metabolism
Parent terms: is a vitamin metabolic process; is a pyridine-containing compound metabolic process
Child terms with annotated genes: pyridoxine metabolic process (3); vitamin B6 biosynthetic process (4); pyridoxal 5'-phosphate metabolic process (4)
Aspect: biological process
Evidence codes: IBA biological aspect of ancestor; IC inferred by curator; IEA electronic annotation

Genes annotated directly (2):
- prosc (alanine racemase N-terminal domain-containing protein): involved in, IBA
- pykA (pyridoxal kinase): acts upstream of or within, IC PMID:10930737 | involved in, IEA

Further genes annotated to more specific terms (3):
DDB_G0278107 DDB_G0288299 DDB_G0288305
